# dopamine uptake (GO:0090494)

Organism: Homo sapiens
Source: miEAA, GO Annotations indirect mature

microRNAs (73):
hsa-miR-124-3p, hsa-miR-1272, hsa-miR-1273h-5p, hsa-miR-130b-5p, hsa-miR-1321, hsa-miR-1322, hsa-miR-137-3p, hsa-miR-147a, hsa-miR-148b-3p, hsa-miR-149-3p, hsa-miR-1827, hsa-miR-23a-5p, hsa-miR-23b-5p, hsa-miR-24-3p, hsa-miR-30b-3p, hsa-miR-30c-1-3p, hsa-miR-30c-2-3p, hsa-miR-3122, hsa-miR-335-5p, hsa-miR-3689a-3p, hsa-miR-3689b-3p, hsa-miR-3689c, hsa-miR-383-3p, hsa-miR-3913-5p, hsa-miR-3929,
hsa-miR-3940-5p, hsa-miR-3941, hsa-miR-4275, hsa-miR-4291, hsa-miR-4330, hsa-miR-4445-3p, hsa-miR-4478, hsa-miR-4494, hsa-miR-4507, hsa-miR-450a-1-3p, hsa-miR-452-3p, hsa-miR-4639-3p, hsa-miR-4649-3p, hsa-miR-466, hsa-miR-4672, hsa-miR-4687-5p, hsa-miR-4722-5p, hsa-miR-4728-5p, hsa-miR-4739, hsa-miR-4753-3p, hsa-miR-4756-5p, hsa-miR-4768-3p, hsa-miR-491-5p, hsa-miR-499b-5p, hsa-miR-515-5p,
hsa-miR-519d-5p, hsa-miR-519e-5p, hsa-miR-545-3p, hsa-miR-548al, hsa-miR-5695, hsa-miR-6513-5p, hsa-miR-665, hsa-miR-6768-5p, hsa-miR-6779-5p, hsa-miR-6780a-5p, hsa-miR-6785-5p, hsa-miR-6788-5p, hsa-miR-6799-5p, hsa-miR-6808-5p, hsa-miR-6839-3p, hsa-miR-6856-3p, hsa-miR-6883-5p, hsa-miR-6893-5p, hsa-miR-7106-5p, hsa-miR-7160-5p, hsa-miR-887-5p, hsa-miR-9-5p, hsa-miR-940
